GO term: arginyl-tRNA--protein transferase activity
Species: Xenopus laevis
Database: Gene Ontology annotations
Description: Catalysis of the reaction: an N-terminal L-alpha-aminoacyl-[protein] + L-arginyl-tRNA(Arg) = H+ + N-terminal L-arginyl-L-amino acid-[protein] + tRNA(Arg).
Identifier: GO:0004057
Synonyms: arginyl-tRNA protein transferase activity
Parent terms: is a aminoacyltransferase activity; is a catalytic activity, acting on a protein; is a catalytic activity, acting on a tRNA
Aspect: molecular function
Evidence codes: IEA electronic annotation

Genes annotated directly (2):
- ate1.S (arginyltransferase 1 S homeolog): enables, IEA
- ate1.L (arginyltransferase 1 L homeolog): enables, IEA
